GO term: branching involved in prostate gland morphogenesis
Species: Macaca mulatta
Database: Gene Ontology annotations
Description: The process in which the branching structure of the prostate gland is generated and organized. A branch is a division or offshoot from a main stem.
Identifier: GO:0060442
Synonyms: prostate gland branching morphogenesis
Parent terms: is a prostate gland epithelium morphogenesis; is a morphogenesis of a branching epithelium
Aspect: biological process
Evidence codes: ISS sequence or structural similarity

Genes annotated directly (1):
- NKX3-1 (NK3 homeobox 1): involved in, ISS
